Organism: Homo sapiens
Source: Enrichr library Rummagene signatures
Set type: gene sets mined from supplementary tables of open-access papers
Resource: https://rummagene.com/

Labelled down (123):
- FUT9 (fucosyltransferase 9)
- MYOF (myoferlin)
- HIVEP3 (HIVEP zinc finger 3)
- KAT2B (lysine acetyltransferase 2B)
- CKB (creatine kinase B)
- COL14A1 (collagen type XIV alpha 1 chain)
- CRIM1 (cysteine rich transmembrane BMP regulator 1)
- KCNH7 (potassium voltage-gated channel subfamily H member 7)
- PTPRZ1 (protein tyrosine phosphatase receptor type Z1)
- USP53 (ubiquitin specific peptidase 53)
- ADGRL3 (adhesion G protein-coupled receptor L3)
- HLA-DRA (major histocompatibility complex, class II, DR alpha)
- PM20D2 (peptidase M20 domain containing 2)
- LSS (lanosterol synthase)
- RAPGEF5 (Rap guanine nucleotide exchange factor 5)
- ITPKB (inositol-trisphosphate 3-kinase B)
- TBC1D8 (TBC1 domain family member 8)
- GSTT1 (glutathione S-transferase theta 1)
- HSPA4L (heat shock protein family A (Hsp70) member 4 like)
- SOX21 (SRY-box transcription factor 21)
- MAP2 (microtubule associated protein 2)
- STON2 (stonin 2)
- CRHBP (corticotropin releasing hormone binding protein)
- NT5DC3 (5'-nucleotidase domain containing 3)
- INPP5F (inositol polyphosphate-5-phosphatase F)
- SEMA6A (semaphorin 6A)
- SPRY1 (sprouty RTK signaling antagonist 1)
- ENTPD3 (ectonucleoside triphosphate diphosphohydrolase 3)
- GPM6B (glycoprotein M6B)
- LYNX1 (Ly6/neurotoxin 1)
- DOCK4 (dedicator of cytokinesis 4)
- FOXG1 (forkhead box G1)
- PEG10 (paternally expressed 10)
- SOX2 (SRY-box transcription factor 2)
- PLK2 (polo like kinase 2)
- MAP2K6 (mitogen-activated protein kinase kinase 6)
- MINDY1 (MINDY lysine 48 deubiquitinase 1)
- PTX3 (pentraxin 3)
- RNF182 (ring finger protein 182)
- KITLG (KIT ligand)
- DKK1 (dickkopf Wnt signaling pathway inhibitor 1)
- JADE2 (jade family PHD finger 2)
- MYO5C (myosin VC)
- CMTM8 (CKLF like MARVEL transmembrane domain containing 8)
- PLEKHA2 (pleckstrin homology domain containing A2)
- DNMBP (dynamin binding protein)
- EYA4 (EYA transcriptional coactivator and phosphatase 4)
- PREX1 (phosphatidylinositol-3,4,5-trisphosphate dependent Rac exchange factor 1)
- SAMHD1 (SAM and HD domain containing deoxynucleoside triphosphate triphosphohydrolase 1)
- PLEKHS1 (pleckstrin homology domain containing S1)
- TMEFF2 (transmembrane protein with EGF like and two follistatin like domains 2)
- KCNJ2 (potassium inwardly rectifying channel subfamily J member 2)
- PSTPIP2 (proline-serine-threonine phosphatase interacting protein 2)
- LYNX1-SLURP2 (LYNX1-SLURP2 readthrough)
- MAB21L2 (mab-21 like 2)
- CGNL1 (cingulin like 1)
- FUCA1 (alpha-L-fucosidase 1)
- GSAP (gamma-secretase activating protein)
- SPRY4 (sprouty RTK signaling antagonist 4)
- PPFIA2 (PPFI scaffold protein A2)
- NXPH1 (neurexophilin 1)
- MAP3K5 (mitogen-activated protein kinase kinase kinase 5)
- PAPPA (pappalysin 1)
- PPL (periplakin)
- PPP1R9A (protein phosphatase 1 regulatory subunit 9A)
- SOX3 (SRY-box transcription factor 3)
- CPT1A (carnitine palmitoyltransferase 1A)
- SGSH (N-sulfoglucosamine sulfohydrolase)
- PLPPR4 (phospholipid phosphatase related 4)
- EXOC6 (exocyst complex component 6)
- TMEM71 (transmembrane protein 71)
- MFSD6 (major facilitator superfamily domain containing 6)
- SMAD3 (SMAD family member 3)
- LRRC1 (leucine rich repeat containing 1)
- GCH1 (GTP cyclohydrolase 1)
- CXADR (CXADR cell adhesion molecule)
- NRCAM (neuronal cell adhesion molecule)
- TM4SF1 (transmembrane 4 L six family member 1)
- VIPR1 (vasoactive intestinal peptide receptor 1)
- RGL1 (ral guanine nucleotide dissociation stimulator like 1)
- DCC (DCC netrin 1 receptor)
- KRT18 (keratin 18)
- TMEM171 (transmembrane protein 171)
- KCTD9 (potassium channel tetramerization domain containing 9)
- NOG (noggin)
- EPHA2 (EPH receptor A2)
- SASH1 (SAM and SH3 domain containing 1)
- SLC38A4 (solute carrier family 38 member 4)
- MANSC1 (MANSC domain containing 1)
- MX2 (MX dynamin like GTPase 2)
- LGALSL (galectin like)
- NRXN3 (neurexin 3)
- MEST (mesoderm specific transcript)
- EDA2R (ectodysplasin A2 receptor)
- CSRP2 (cysteine and glycine rich protein 2)
- CDKL5 (cyclin dependent kinase like 5)
- MGAT5 (alpha-1,6-mannosylglycoprotein 6-beta-N-acetylglucosaminyltransferase)
- GABRA2 (gamma-aminobutyric acid type A receptor subunit alpha2)
- CELF2 (CUGBP Elav-like family member 2)
- PLS1 (plastin 1)
- ITPRID2 (ITPR interacting domain containing 2)
- LIMD1 (LIM domain containing 1)
- TENM2 (teneurin transmembrane protein 2)
- FABP7 (fatty acid binding protein 7)
- LPL (lipoprotein lipase)
- GABBR2 (gamma-aminobutyric acid type B receptor subunit 2)
- EPN2 (epsin 2)
- FBXO32 (F-box protein 32)
- MYL1 (myosin light chain 1)
- GMPR (guanosine monophosphate reductase)
- TCN2 (transcobalamin 2)
- CALB1 (calbindin 1)
- ARSJ (arylsulfatase family member J)
- PDE1C (phosphodiesterase 1C)
- PTGER4 (prostaglandin E receptor 4)
- LRIG1 (leucine rich repeats and immunoglobulin like domains 1)
- MAN1A1 (mannosidase alpha class 1A member 1)
- ARHGAP29 (Rho GTPase activating protein 29)
- VCAM1 (vascular cell adhesion molecule 1)
- TOX3 (TOX high mobility group box family member 3)
- CD9 (CD9 molecule)
- MX1 (MX dynamin like GTPase 1)
- VAT1L (vesicle amine transport 1 like)

Set: PMC9067149-MOL2-16-1891-s001.xlsx-Overlap U3034-31 T Down-Non-overlapping Genes U3031MG
Study: PMC9067149
